Organism: Homo sapiens
Source: MSigDB 2026.2.Hs, KEGG legacy pathways

Members (25):
- HES1 (hes family bHLH transcription factor 1)
- NKX6-1 (NK6 homeobox 1)
- MNX1 (motor neuron and pancreas homeobox 1)
- PDX1 (pancreatic and duodenal homeobox 1)
- PAX6 (paired box 6)
- PAX4 (paired box 4)
- BHLHA15 (basic helix-loop-helix family member a15)
- HNF4A (hepatocyte nuclear factor 4 alpha)
- NEUROD1 (neuronal differentiation 1)
- HHEX (hematopoietically expressed homeobox)
- IAPP (islet amyloid polypeptide)
- HNF4G (hepatocyte nuclear factor 4 gamma)
- GCK (glucokinase)
- NEUROG3 (neurogenin 3)
- NKX2-2 (NK2 homeobox 2)
- PKLR (pyruvate kinase L/R)
- HNF1B (HNF1 homeobox B)
- FOXA2 (forkhead box A2)
- ONECUT1 (one cut homeobox 1)
- MAFA (MAF bZIP transcription factor A)
- SLC2A2 (solute carrier family 2 member 2)
- HNF1A (HNF1 homeobox A)
- NR5A2 (nuclear receptor subfamily 5 group A member 2)
- INS (insulin)
- FOXA3 (forkhead box A3)

Gene set: KEGG_MATURITY_ONSET_DIABETES_OF_THE_YOUNG
Maturity onset diabetes of the young. About 2-5% of type II diabetic patients suffer from a monogenic disease with autosomal dominant inheritance. This monogenic form of type II diabetes is called maturity onset diabetes of the young (MODY). We now know that MODY is caused by heterozygous mutations in at least five genes encoding transcription factors: HNF4alpha (MODY1), HNF1alpha (MODY3), PDX1 (MODY4), HNF1beta (MODY5) and NEUROD1 (MODY6). MODY2, which is so far the only subtype not related to a transcription factor, is caused by mutations in the glucokinase gene. Mutations of MODY transcription factor genes lead to abnormal expression of genes involved in pancreatic islet development and metabolism.
Exact source: hsa04950
